# PD226823

Organism: Homo sapiens
Source: Probes & Drugs

Targets (6):
- AMPC: biochemical pActivity 4.25
- RORC (RAR related orphan receptor C): biochemical pActivity 5.0
- MEN1 (menin 1): biochemical pActivity 4.58
- KMT2A (lysine methyltransferase 2A): biochemical pActivity 4.58
- TGR: biochemical pActivity 7.0
- FFP: biochemical pActivity 4.1
